Gene set: PMC5731705-pone.0189664.s004.xlsx-DN Vs Null-GO 0008283
Species: Homo sapiens
Database: Enrichr library Rummagene signatures
Study: PMC5731705
Set type: gene sets mined from supplementary tables of open-access papers
Resource: https://rummagene.com/

Labelled down (163):
ACE, ACVRL1, ADAMTS1, AKIRIN2, AKR1B1, ANGPT1, APOD, APOE, AQP1, ARID2, ATF3, ATOH8, AZI2, BOP1, BRCA1, BRIP1, CCL2, CCND1, CCND3, CD47, CDC25A, CDC6, CDCA7, CDCA7L, CDH2,
CDK2, CDKN1B, CDKN2D, CITED2, CKLF, CLK1, CLU, CNN1, COL8A2, CRLF1, CTPS1, DDR1, DHCR24, DNMT1, DPT, E2F1, E2F8, EFNB1, EGFL7, EGR1, EIF5A, EIF5AL1, ELN, EML1, EMP1,
EMP2, EMP3, EPHA2, EREG, ERRFI1, ETV5, F3, FAP, FAT4, FIGNL1, FLT1, FOXF1, GINS1, GINS4, GLI2, GNG5, GNG5B, GPAM, GPC4, GPNMB, GSDME, HAS2, HELLS, HMGA1, HMOX1,
ID1, ID2, IFIT3, IFITM1, IFITM3, IGFBP5, IGFBP7, IL1B, IL6, IL7R, INHBA, IRS2, ITGA1, JUNB, KDM5B, KLF13, LGR4, LHX9, LRP5, LRP6, MARCKSL1, MCM10, MCM7, MDM2, MIF,
MMP12, NASP, NCAPG2, NGFR, NR2F2, NRG1, OSR1, PAK1, PBX1, PCNA, PDE5A, PENK, PNP, POLA1, PTGDS, PTGES, PTGS2, PTN, PTPRJ, PTPRK, PTPRM, PTPRN, RAC2, RBPJ, RERE,
RPS6KA2, RRM1, S100A6, SATB1, SEMA5A, SERPINB7, SFRP1, SFRP2, SHCBP1, SIX1, SIX4, SLC25A5, SMARCD3, SOX4, SPRY2, SULF1, SULF2, TBK1, TBX3, TCF19, TFAP2A, TFDP1, TFDP3, TGFB1, TGM2,
THBS4, TIPIN, TNFRSF1B, TNS3, TP53INP1, TSPO, UCHL1, UHRF1, WNT2, WNT5A, ZFP36, ZMIZ1, ZNF503
